mevalonic aciduria
Homo sapiens, Rat Genome Database disease ontology annotations

A peroxisomal disease that is characterized by cortical atrophy, microcephaly, dysmorphic facies, muscular hypotonia and intellectual disability and has material basis in mutation in the MVK gene that results in deficiency of mevalonate kinase and impaired cholesterol. biosynthesis.

Identifier: DOID:0050452
Synonyms: DEFICIENCY OF MEVALONATE KINASE; HIDS; MEVA; mevalonate kinase deficiencies; mevalonate kinase deficiency; mevalonicaciduria
Parent terms: is a Hypergammaglobulinemia; is a Metabolic Brain Diseases, Inborn; is a Hereditary Autoinflammatory Diseases; is a peroxisomal disease
Evidence codes: EXP inferred from experiment; IAGP association of genotype and phenotype; IEP expression pattern

Genes annotated directly (5):
- MVK (mevalonate kinase): EXP from CTD PMID:10369261; IAGP from ClinVar; IAGP from OMIM; 30 more
- MMAB (metabolism of cobalamin associated B): IAGP from ClinVar PMID:23707710
- TNF (tumor necrosis factor): IEP PMID:7780142
- CRP (C-reactive protein): disease progression, IEP PMID:7780142
- HMGCR (3-hydroxy-3-methylglutaryl-CoA reductase): EXP from CTD PMID:12477733
